histone reader activity
Homo sapiens, Gene Ontology annotations

A chromatin adaptor activity that brings together a protein and a specific form of histone, either modified by a post-translational modification, or the unmodified form. Histone readers have roles in many processes, including in centromere function or in modulating the accessibility of cis-regulatory regions to the transcription machinery.

Identifier: GO:0140566
Synonyms: histone reader
Parent terms: is a chromatin-protein adaptor activity
Child terms with annotated genes: ubiquitin-modified histone reader activity (9); histone H3 reader activity (74); histone H4 reader activity (19); unmodified histone reader activity (1); histone H1 reader activity (4)
Aspect: molecular function
Evidence codes: EXP inferred from experiment; IBA biological aspect of ancestor; IDA direct assay; IEA electronic annotation; IMP mutant phenotype; IPI physical interaction; ISS sequence or structural similarity; NAS non-traceable author statement; TAS traceable author statement

Genes annotated directly (22):
- BRD1 (bromodomain containing 1): enables, ISS; IBA; IEA
- STK38 (serine/threonine kinase 38): enables, IDA (has input UniProtKB:P62805; part of DNA damage response) PMID:32537488
- MECP2 (methyl-CpG binding protein 2): enables, IEA
- CBX5 (chromobox 5): enables, IEA
- SPIN1 (spindlin 1): enables, IDA PMID:33574238; IEA
- PHIP (PHIP subunit of CUL4-Ring ligase complex): enables, IDA PMID:22464331
- YEATS2 (YEATS domain containing 2): enables, IDA PMID:27103431
- TAF1 (TATA-box binding protein associated factor 1): contributes to, IDA PMID:24927529 | enables, IEA
- ING2 (inhibitor of growth family member 2): enables, TAS PMID:21124965
- BRD9 (bromodomain containing 9): enables, IDA PMID:22464331; IBA
- TONSL (tonsoku like, DNA repair protein): enables, IDA PMID:26527279; IDA PMID:27338793; IDA (part of double-strand break repair via homologous recombination; part of replication fork processing) PMID:29478807
- TP53BP1 (tumor protein p53 binding protein 1): enables, IDA (directly positively regulates enzyme inhibitor activity) PMID:23760478; IDA (part of double-strand break repair via classical nonhomologous end joining; occurs in site of double-strand break; directly positively regulates phosphorylation-dependent protein binding) PMID:27153538
- BRD3 (bromodomain containing 3): enables, IDA PMID:22464331; IDA (part of endodermal cell differentiation; part of positive regulation of transcription by RNA polymerase II; occurs in chromatin) PMID:32895492
- PHF14 (PHD finger protein 14): enables, ISS
- MSL3 (MSL complex subunit 3): enables, IDA (part of positive regulation of DNA-templated transcription; directly positively regulates protein-macromolecule adaptor activity) PMID:20657587
- HDGFL2 (HDGF like 2): enables, IDA PMID:26721387
- MDC1 (mediator of DNA damage checkpoint 1): enables, IDA PMID:16377563; IDA PMID:30898438; IBA
- THAP7 (THAP domain containing 7): enables, IDA PMID:15561719; IDA PMID:16195249
- ATAD2B (ATPase family AAA domain containing 2B): enables, IDA PMID:22464331
- TAF1L (TATA-box binding protein associated factor 1 like): enables, IDA PMID:22464331; IEA
- CHD1L (chromodomain helicase DNA binding protein 1 like): enables, IDA PMID:34874266
- PIH1D1 (PIH1 domain containing 1): enables, IMP PMID:22368283

Genes annotated directly: enables, IBA (9):
BRD7, BRPF1, BRPF3, JADE1, JADE2, JADE3, MLLT10, MLLT6, WDR5

Complexes and other annotated entities (7):
- L3MBTL1 complex: enables, IDA PMID:17540172
- PA200-20S single-capped proteasome: enables, NAS PMID:32134919
- eNoSc complex: enables, IDA PMID:18485871
- NoRC chromatin remodelling complex: enables, EXP PMID:16085498
- HUSH epigenetic repressor complex: enables, NAS PMID:26022416
- NuRF chromatin remodeling complex: enables, IPI PMID:16728976
- PA200-20S-PA200 double-capped proteasome complex: enables, NAS PMID:32134919

Further genes annotated to more specific terms (85):
L3MBTL1, MTF2, UHRF1, BRDT, UHRF2, ING5, CBX4, MLLT3, PHF2, PYGO1, MSH6, SUV39H1, DNAJC2, SPIN2A, SUZ12, ZMYND8, L3MBTL2, ING4, ZCWPW2, CBX3, YEATS4, RAG2, HLTF, FMR1, TDRD3,
ZCWPW1, FGF2, ATRX, PWP1, KDM4A, BRCA1, KMT2E, CBX2, CDYL, TAF3, CHD8, BRD2, BAZ2A, SETDB1, DNMT1, CCDC38, TNRC18, CDYL2, SUV39H2, NCAPD3, SPIN3, DPPA3, ING1, RNF169, PHF19,
H1-2, MBTD1, ING3, BARD1, CDY2A, MPHOSPH8, NCAPG2, TNF, TAF7, CHD5, CXXC1, MORC3, PHF1, UIMC1, MORC4, ZMYND11, PHF13, CHD1, PWWP2A, LRWD1, SGF29, CBX8, TTLL12, JARID2, MSL3B,
PHF8, SPIN4, USP15, CBX1, RRP8, DPF2, CDY1, TRIM24, SPIN2B, BRD4
